Therapeutic Target Database, successful target

Drugs by highest clinical status
Approved: Pegcetacoplan (inhibitor)
Phase 2/3: Imprime PGG (modulator)
Phase 2: POT-4 (inhibitor); NGM621; AMY-101
Investigative: Ac-I[CV(Bta)QDWGAHRC]T (inhibitor); Ac-I[CVWQDWGWHRC]T-NH2 (inhibitor); Ac-ICVWQDWGAHRCT-NH2 (inhibitor); Ac-I[CV(Bta)QDWGAHRC]T-NH2 (inhibitor); Ac-I[CV(Bpa)QDWGAHRC]T (inhibitor); Ac-I[CVWQDWG(Abu)HRC]T-NH2 (inhibitor); Ac-I[CVVQDWGAHRC]T-NH2 (inhibitor); Ac-I[CVHQDWGHHRC]T-NH2 (inhibitor); Ac-I[CV(2Nal)QDWGAHRC]T (inhibitor); Ac-ICV(1MeW)QDWGAHRCT-NH2 (inhibitor); Ac-I[CVWQDWGAHRC]T (inhibitor); Ac-ICV(5fW)QDWGAHRCT-NH2 (inhibitor); Ac-I[CV(2Igl)QDWGAHRC]T (inhibitor); Ac-I[CVSQDWGHHRC]T-NH2 (inhibitor); Ac-I[CV(Bpa)QDWGAHRC]T-NH2 (inhibitor); Ac-I[CV(1Nal)QDWGAHRC]T (inhibitor); Ac-I[CVWQDWGHHRC]T-NH2 (inhibitor); Ac-I[CV(Dht)QDWGAHRC]T (inhibitor); Ac-I[CVTQDWGHHRC]T-NH2 (inhibitor); Ac-I[CVFQDWGHHRC]T-NH2 (inhibitor); Ac-I[CVWQDWGAHRC]dT (inhibitor); Ac-I[CV(Yphs)QDWGAHRC]I-NH2 (inhibitor); Ac-I[CV(2Nal)QDWGAHRC]T-NH2 (inhibitor); Ac-ICVWQD(5fW)GAHRCT-NH2 (inhibitor); Ac-I[CV(2Igl)QDWGAHRC]T-NH2 (inhibitor); Ac-I[CVYQDWGAHRC]T-NH2 (inhibitor); Ac-ICV(5MeW)QDWGAHRCT-NH2 (inhibitor); Cysteine Sulfenic Acid (inhibitor)

Function: Acylation stimulating protein: adipogenic hormone that stimulates triglyceride (TG) synthesis and glucose transport in adipocytes, regulating fat storage and playing a role in postprandial TG clearance. Appears to stimulate TG synthesis via activation of the PLC, MAPK and AKT signaling pathways. Ligand for C5AR2. Promotes the phosphorylation, ARRB2-mediated internalization and recycling of C5AR2 (PubMed:8376604, PubMed:2909530, PubMed:9059512, PubMed:10432298, PubMed:15833747, PubMed:16333141, PubMed:19615750).
Class: Complement system
Synonyms: C3 and PZP-like alpha-2-macroglobulin domain-containing protein 1; C3
Gene: C3
Target: Complement C3 (CO3)
